# nuclear pore

Organism: Homo sapiens
Source: miEAA, miRPathDB GO Cellular component mature

microRNAs (9):
hsa-miR-125b-5p, hsa-miR-1289, hsa-miR-1296-5p, hsa-miR-181b-5p, hsa-miR-324-5p, hsa-miR-431-3p, hsa-miR-4481, hsa-miR-4745-5p, hsa-miR-548ad-3p
